Organism: Homo sapiens
Source: Harmonizome dataset GO Biological Process Annotations 2025
Set type: biological process
Association: gene-biological process associations from curated gene annotations
Measurement: association by literature curation

Genes (23):
ACTN1, ACTN2, ACTN3, ARHGAP6, ARHGEF7, BCR, CDH11, CTTN, DLC1, FERMT2, PEAK1, PIP5K1A, PTPRK, RCC2, RHOD, SORBS1, SRC, TAOK2, TESK2, THSD1, THY1, TRIP6, WHAMM

Gene list: focal adhesion assembly
The aggregation and bonding together of a set of components to form a focal adhesion, a complex of intracellular signaling and structural proteins that provides a structural link between the internal actin cytoskeleton and the ECM, and also function as a locus of signal transduction activity. (Gene Ontology, GO_0048041)
Link: http://amigo.geneontology.org/amigo/term/GO:0048041
